Organism: Homo sapiens
Source: miEAA, NPInter precursor

microRNAs (1):
- hsa-mir-216b

microRNA set: DHRS13
